sarcosine dehydrogenase activity
Macaca mulatta, Gene Ontology annotations

Catalysis of the reaction: sarcosine + H2O + electron-transfer flavoprotein = glycine + formaldehyde + reduced electron-transfer flavoprotein.

Identifier: GO:0008480
Parent terms: is a oxidoreductase activity, acting on the CH-NH group of donors, flavin as acceptor
Aspect: molecular function
Evidence codes: IBA biological aspect of ancestor; IEA electronic annotation

Genes annotated directly (1):
- SARDH (sarcosine dehydrogenase): enables, IBA; IEA
